# GOBP_THYMIDINE_METABOLIC_PROCESS

Organism: Mus musculus
Source: MSigDB 2026.2.Mm, GO biological process

thymidine metabolic process

Members (6):
- Cdk1 (cyclin dependent kinase 1)
- Tk1 (thymidine kinase 1)
- Fzr1 (fizzy and cell division cycle 20 related 1)
- Dtymk (deoxythymidylate kinase)
- Tk2 (thymidine kinase 2, mitochondrial)
- Dpyd (dihydropyrimidine dehydrogenase)

Exact source: GO:0046104
